Organism: Candida tropicalis MYA-3404
Source: Gene Ontology annotations
Aspect: molecular function
Evidence codes: IEA electronic annotation

Genes annotated directly (1):
- GDE1: enables, IEA

GO term: glycerophosphocholine phosphodiesterase activity
Catalysis of the reaction: H2O + L-1-glycero-3-phosphocholine = glycerol-3-phosphate + choline.
Identifier: GO:0047389
Parent terms: is a phosphoric diester hydrolase activity
